# GOBP_MAINTENANCE_OF_APICAL_BASAL_CELL_POLARITY

Organism: Homo sapiens
Source: MSigDB 2026.2.Hs, GO biological process

maintenance of apical/basal cell polarity

Members (5):
ANK1, CRB2, NHERF1, PDCD6IP, WDR1

Exact source: GO:0035090
